Organism: Mus musculus
Source: miEAA, GO Annotations indirect mature

microRNAs (1):
mmu-miR-24-3p

microRNA set: UDP-N-acetylglucosamine-dolichyl-phosphate N-acetylglucosaminephosphotransferase activity (GO:0003975)
